# HCC2157

Organism: Homo sapiens
Source: Harmonizome dataset CCLE Cell Line Gene Expression Profiles
Set type: cell line
Association: gene-cell line associations by differential expression of gene across cell lines
Measurement: gene expression by microarray

disease: primary ductal carcinoma (Cell Line Ontology, CLO_0003650)

High expression (518):
ELF5 PRSS33 FREM3 AGXT2 STK11IP NR2C2AP DNAJB12 LALBA ZSWIM8 DCD PPP2R5A MYOZ1 PRXL2A NRBP2 SUPV3L1 SLC25A35 POLR1E LCN1 PCBD1 EFHD1 CHCHD1 GATD1 SLC5A6 MRPS16 NUDT13
ENTREP3 ANAPC16 OFCC1 NDRG2 GPBP1 CENPW CGREF1 RPP38 VXN BSPRY SF3B6 PADI2 GABRP PTCHD1 ASCC1 UBAP2 PXDNL VTCN1 CEP70 MAPK15 ERVV-1 CPTP DGAT2 ADGRB1 SLC2A11
SNORC PYCR3 STAC2 LINC01554 CITED4 DFFA LMF1 AZGP1 TMEM8B KCNQ4 HADHA SEC24C SORBS2 PHYH PLEKHA6 MUCL1 RHPN1-AS1 ATP13A4 ADGRG2 CRABP1 ECD MAGIX NDST2 TRAPPC3 HADHB
PDILT JMJD4 GASK1A PRPSAP1 ACSL1 NLN MRPS9 BOC QRICH2 C16orf78 RAC3 DHTKD1 GALT ARHGEF10L USP54 ZNF473CR SECTM1 SPEM1 GPRIN2 ABRA SCMH1 AP3M1 DTNB PPIF ZNF239
PPM1J SLC29A2 MCRIP2 FAM241B CALML5 PICK1 TDRKH NENF SFT2D2 GLYATL2 ESYT3 CROCCP3 SCRIB PLPP7 ACAT1 ZG16B CEP164 CIMAP1A RAD21 IL17RC FAIM FKSG29 MAP3K6 BOLA1 TP53RK
GABRA6 TMEM68 MUC15 MESP2 MRAS RNF115 ART3 TLX1 CPNE3 SDS LOC100505635 SELENBP1 HSPA14 LOC283194 SIGMAR1 POLR3A RPS20 SLC38A3 RAB3IL1 TOGARAM2 LOC100286922 GALK1 TOMM40L PTRH1 ACTR3B
THEM6 RGMA POP1 PPFIA3 MTPAP ARL9 RNF114 TLR5 MLLT10 KY SLC27A6 MRI1 RETSAT STOML2 TRPV6 PLAC8L1 LPIN1 SLC25A10 MCCC1 TCF7L1 ZIC4 RASD2 LRP2 OAT CX3CR1
HEY2 MRPL15 NES PITRM1 MUC5B FRMD8 ATOH7 DNAH11 WFDC2 ARMC3 LPL WDR90 EN1 LAMTOR2 AKR1E2 ATP5F1C C11orf86 PACS1 SYT7 RPUSD1 FAM107A DCSTAMP METTL26 RASGEF1C ZNF250
SYNM ATP6V1H CHRM1 SLC7A13 PSAP PUM3 BRINP3 AHCTF1 ZFTRAF1 KLHL9 TEX2 S100A1 OR1J2 ATG9B SGSM2 PRMT2 DNAJC9-AS1 CSE1L RNASE11 SAP30 INTS7 PRR34 GTF3C2 POLR3C CPLANE2
TYSND1 UGP2 LYNX1 TTC36 TMT1A CRYAB TANGO2 TMEM102 AGO2 COMTD1 NPAP1 TMEM80 FBXL6 TMEM63A ZNF692 PC LOC340357 LOC286359 TMEM222 EIF4EBP2 LY6E KIFC2 DCAF12 FLAD1 TACR2
AK4 RAB25 BEND7 RCL1 CD14 LOC100506122 MOBP LINC00458 AGTRAP AQP5 C1orf105 TBX19 TNFRSF10C MSS51 ARHGAP39 ARHGEF26-AS1 TRPS1 TICAM1 SLC13A2 NAAA ANXA7 IL25 PGBD5 FNDC10 SPHK1
DUOX1 ARTN PEX11B MFAP3L NPY5R SLC12A1 PNPLA3 UQCRB ARHGAP21 SLC26A7 KANK4 PPA1 CAPS SYT12 NFIB ZNF208 MESP1 KRT23 DNAJC27 DNAJB6 DCLRE1C B4GALNT4 SAR1A ANKRD16 CBY1
RGS10 GON4L PROKR2 DAP3 C1orf94 TRAV13-1 LINC00488 SPESP1 HDAC11 AQP2 TFCP2L1 PPP1R1A ABCB5 TAF11 POLR1A CHRM4 DHRS7 RPL8 EPHX4 TCEA3 REEP1 OTX1 PUF60 THNSL1 IDI2
VPS28 MTFR1 EHF DNAJA3 SCGB2A2 GGPS1 KCNQ2 MAP3K21 WAC AHCY WDR31 LOC440704 DIRC1 KRABD3 CLCN2 EXOSC4 CYB5R2 ROPN1 UFSP1 SLC52A2 FILIP1 NVL ENPP5 ENHO MROH2B
TASOR2 LOC100507537 SHARPIN OXR1 SP4 KLHL34 FBXW9 KRT16 STK32C BPNT1 STYXL2 DDIT4 GAS2L2 PTRHD1 LOC100505666 ADK PEBP1 MB COPA LCN12 ZMYND10 ABCC10 SIX3 SLC4A3 PRR7
MYRF-AS1 SLC11A2 ADCK5 FAM184B ZDHHC8BP EDA NFX1 RMDN1 MACROH2A2 METTL13 ZNF300P1 MGP RPS21 CHKA MSL3 PIK3R3 SPATA2L KIAA1217 KAZN DPH3P1 OR6W1P EFNA4 FUT3 CTNNA3 UBE2Q1
FAM149B1 STAP2 IL17RD EGR4 NIT2 SNAPC4 CHI3L2 SLC25A51 FCN3 PDAP1 EFNA3 ARMC1 LHX6 DNAH8 MICU1 GBGT1 GLIPR2 SCRG1 SAMD10 KRT9 VCPIP1 DDN FDX2 RELL2 DYDC2
APTX RYR3 ADGRG4 PCDHB4 LRRC75B CAMK2G MRPS21 LOC100505918 COMMD5 MIIP GLO1 STUB1 DPM3 TMEM25 RAP1GAP2 INGX SCARA5 TTC22 GPT2 GPATCH2 TSGA10IP MELK TMEM72-AS1 CREG1 SGPL1
HSF1 MRAP ZNF767P NPY1R RRS1 RFX5 PDLIM3 EDDM3B ZGLP1 GARIN1A AP1M2 MTAP CYP4Z1 IGSF1 TMEM70 ELOVL1 C19orf73 SYNE4 DYRK3 RNF207 QRSL1 VIRMA STRA13 AFDN-DT IGLV7-43
TESMIN PLAAT1 PCDHB15 RAB40C LCT PRLR LINC01587 RGS2 CABYR CES1P1 LOC100505711 YIPF2 IL17RE POFUT4 TCFL5 LOC100505650 NOXO1 TONSL DDX17 IL36A ADAMTS13 PRSS27 YME1L1 PKD1L1 HCRTR1
BAIAP2L2 MPV17L RAD21-AS1 OR5J2 SNHG20 INTS3 MAMDC4 RTN4IP1 LMX1A IVD CES4A TMEM120A NRG2 KHDC4 ABCB8 PDE8B COA7 ZNF189

Low expression (194):
INSIG2 RP2 TMEM223 USP3 IGBP1 SUCLA2 HMG20A FBXO38 FAM9A OBI1 MINDY3 TCF12 FUNDC1 BRAP MFAP1 CDK17 JADE3 SLC39A9 VEZT PKD2 HSD17B4 CROT EXOC2 KRABD4 MESD
CSTF2T SLC15A4 H2BC5 ZNF45 SEC61G TTC5 PHF21A ECI2 SRSF9 MED10 MZT1 PMM2 TACC1 C1GALT1 SLC7A9 ALG13 SEC23A ING1 EBF4 RAB33B TLK1 VPS39 LIG4 CLTB ARGLU1
CARHSP1 FNDC3A SCAF8 CENPC TRIM68 STK24 CDADC1 GPALPP1 SNX19 ARFIP1 STYXL1 LENG1 PCCA NOSIP PHTF1 USP7 KDM6A CDK13 CASK PPIL3 CYP51A1 ARPC1B CDH6 FBXO7 CPOX
SLC9D1 RANGRF DSTNP2 ZNF225 AAA1 TMEM184C AKAP11 ITM2B MAP3K7 CFLAR-AS1 ADPGK ZNF597 RCBTB1 GTF2F2 ANKRD10 TAB2 HSD17B11 CHST7 CFAP20 ZSCAN9 ZSCAN26 AKR1B1 PTPRE TRIM21 BMAL2
EXOG PCID2 TP53TG1 PBX3 RPP30 BBS4 PSAT1 ZNF224 LRRC70 TTC14 RCBTB2 ZNF226 NPEPPS KDM5A TRIP12 RBBP8 ALG10 TUBGCP3 ASB1 ARHGEF7 FBXL3 DIS3 B2M SEPTIN7 CD99L2
COG3 TMX1 SLC9A7 DNASE2B PRKAB1 RB1 UTP14C MOSPD1 PTEN GPRASP1 TM9SF2 MARS1 HERPUD2 CERS5 OSTC C15orf40 AMMECR1 EEPD1 LOC730236 NKAP FGFR1OP2 UBFD1 ELMOD2 ECHDC1 ANKRD40
SYNRG PFDN5 TOX4 DNAI3 NPTN HPS3 SDF2 ASB3 SPRED2 CMTM6 ZNF584 KLHL42 KMT5B ABHD13 ATP2B1 BCAP29 ZKSCAN4 TGDS CYB5B PCNX4 SPMIP4 SLC38A11 PIM3 MED6 GOLT1B
MED21 SHISA4 MECP2 ZC2HC1A ZNF77 ABCC4 DEDD2 ZNF446 UBE2D3 ATF2 MNS1 ZDHHC7 HSPA13 UBA6 GNL1 ODAD2 CATSPERD GTPBP1 XIAP
